# liminal part of the r6 alar plate

Organism: Mus musculus
Source: Enrichr library Allen Brain Atlas
Set type: genes expressed above or below the brain average in a brain structure
Resource: http://www.brain-map.org/

Up-regulated or higher (301):
Crbn, Oas1b, Casp14, Plscr4, Slc5a7, Dock11, Scaper, Cast, Htr3a, Plce1, Glra4, Sync, Ryk, Cenpq, Decr1, Sec31a, Gsr, Zfp511, Adra1a, Spr, Cyb5r1, Rnf135, Msn, Chodl, Gml,
Ddx52, Fance, Ninj1, Kcnj14, MAGEA11, Stk32a, Agps, Ccs, C2cd2, Or13g1, Fsip2, Slc26a5, Cisd2, Zfp296, Hspb8, Klhl8, Axin1, Pcyox1l, Aanat, Col14a1, Rorc, Or8d4, Dnajb7, Spata16, Exog,
Samd3, Anxa2, Pacrg, Ubr1, Apobr, Pus7l, Hpd, Sox11, Mecom, Itga3, Atr, Ptov1, Cd55, Pwwp3b, Gsdmd, TP53BP2, Egf, Fabp5, Rspo2, Dmp1, Relb, Ptx4, Smad6, Syt15, Atp9b,
Pglyrp2, Vac14, Kcna10, Ttll12, Pmp22, Gpr107, Skap1, Jak1, Gpr82, Bean1, Gmpr, Mrgprf, Hmbox1, Lipe, Cd151, Igdcc3, Tmprss5, Mrgprd, Glyat, Tmem207, P2rx6, Tnnt2, Prrg1, Mcam, Lrrc27,
Zfp37, Vwa5a, Dscc1, Prkar2a, Npepl1, Hspb1, Peli3, Mtap, Umodl1, Adat2, Ceacam19, Acly, Fastkd1, Dis3, C17ORF62, Bmper, Slc35f2, MS4A6A, Tshr, TPD52L3, KIAA1324L, Tm2d1, Enox2, Hars1, Zfp654,
Slc18a3, Utp6, Rinl, Rpap1, Rpain, Lgals1, P2ry2, Them4, Trim72, Trim42, Cfl2, Tnni3k, Eral1, Neurod4, Ppp2r2b, Rapgef6, Mtm1, Spryd4, Anks1, Wnt8b, Popdc3, Slc38a12, Bckdk, Adgrg7, Tns1,
Ppp1r27, Arl6ip6, Dmrt3, Atic, Ano4, Snip1, Itgb1, Sncg, Gyg1, Qtrt2, Cyp7a1, Capn1, Ttbk2, Ttk, Col4a2, Msh2, Spsb2, Eda2r, Adam19, Adam9, Adra2b, Itga4, Adamtsl2, Cavin1, Krt13, Leng9,
Pabpc5, Rpl12, Isoc1, Dock8, Rala, Or4k1, Cda, Tmem43, Parp16, Mre11a, Ube2g2, Dipk1a, Tapt1, Sgpp1, Tmtc1, Slurp1, Capn2, Gsdme, Klrd1, Il7, Anxa4, Nrap, Ppl, Slc38a4, Mfap3l,
Tbc1d19, Ankrd35, Atg7, Prss37, Khk, Mrpl47, SERPINA3, Nfkb2, Urb2, Sarm1, Pgf, Utf1, Lxn, Lims1, Nr2c2ap, Bcl2l13, Gfus, Erich6b, Mrpl10, Cdc25c, Tmtc4, Ip6k3, Pappa, Copb2, ZNF519,
Galnt12, Acad11, Shisal2b, Nod1, Slc15a5, Vars1, Tbx15, Rbms1, Sftpc, Agtr2, Scamp1, Trim16, Gbx2, Rptn, Pdgfd, Stk31, Spdya, Gstm3, Tigd4, Syt3, Bcam, Exosc3, Lmod2, A4galt, Mvk,
Dio1, Calcb, Itpr3, Gem, Alkbh4, Clcn5, Slc17a3, Nrg4, Rarres1, Ddb2, Fam89b, Scpep1, Ctrc, Tmem62, Iars2, Abca7, Ano10, Tas1r1, Tbc1d2b, Dcun1d4, Lsm3, Slc44a3, Dffa, Nudt17, C20ORF196,
Chd9, HLA-A, Layn, Ocm, Ints9, Irak3, Eif4b, Lrrc14, S100a10, Lss, Gphn, Pcyt1a, Spink5, Paqr7, TAS2R60, Itga6, Lrsam1, Slc10a4, Ghsr, Dkk4, Sit1, Hal, Cpt1a, C10ORF88, Pfn3

Down-regulated or lower (300):
Ncor1, Dnaaf4, Sergef, Tnrc6b, Rbbp7, Cdh11, Ano1, Doc2a, Acot2, Klf5, Slc11a1, Atf7, Zfp428, Hnrnpu, Ppic, Cpxm2, Slc17a9, Igfbp4, Gsc2, Eif4ebp1, Prr15l, Spon1, Lrrn3, Rxfp3, Mpp3,
Grik1, C16ORF91, As3mt, Gpr153, Opn3, Pnpla1, Adgrg6, Tmem91, Myo1b, Spata4, KIAA1804, Tprkb, Prkd1, Pkd1, Cdkn2a, Or1q1, Slc66a2, Btg2, Loxl2, Grk3, Acad10, Ncf2, Tmem178, Tiam2, C1qc, Ccnd2,
C16ORF96, Srpx2, Phc1, Hsd17b6, Fos, Gria2, Ifitm3, Barhl2, Celf2, Wfdc1, Pcdhga7, Cstf3, Sfxn3, Sap130, Hacl2, Shisa7, Hnrnpl, Vps33a, Sbf2, Tmem119, Pprc1, Dkk1, St8sia2, Dpy19l3, Grb7,
Pum1, Arfgap2, Fbxl14, Cbx7, Msl1, Cyyr1, Rgs8, Pdxp, Smc4, Rgs12, Cilk1, Dcaf12l2, Krt24, Alk, Itm2c, Gdpd2, Polr2d, Naa35, Lzic, C4ORF29, Dnm1, Txndc12, Frmpd2, Rcn1, Fkbp10,
Twist2, Pdia5, Xrcc4, Ocln, Ripor2, Cxcl14, Agap2, Cyld, Rln1, Kcnf1, Enoph1, Nnat, Ctsh, Ppp2r2c, Syngr3, Pcdhga5, Or8i2, Atp8a1, Krabd3, Bcl9, Prkg1, Pcdhga10, Dntt, Ddx5, Mmp14,
Cnfn, Shank2, Igfbpl1, Cdk14, Npy, KIAA2022, Eif2ak2, Marveld1, Kcnk10, Eef1g, Glipr1l2, Prkce, Pum2, Leng8, Spint1, Sec61a1, Zfp207, Fcsk, Med6, Tram1, Rasd2, Grik3, Fancl, Map3k10, Dlk2,
Anks4b, Fbxo4, Sv2a, Eps8l2, Rnase13, Ucma, Drd1, Mpped2, Aldob, Unk, Tmem164, Sstr1, Pabpc4l, Etv5, Ppp1r16a, Ctsf, Plk2, Rnf114, ZNF658, Ttyh1, Pnliprp2, KIF4A, Slco2a1, Bclaf1, Safb,
Klf4, Serpinb11, Mansc1, Gpr26, Kirrel3, Zfp12, P2ry1, Krtcap3, Camk2a, Smad2, Gal3st3, AKR1C4, Zfpl1, Itga11, Epor, Gpr20, Pdx1, Zfp664, Scn3a, Slc6a1, Kynu, Dgat2, Cntnap3, Smc3, Slc1a3,
Optc, Slc25a38, Pcdh18, Tent5b, Efna2, Prrg3, Rapgefl1, Slc13a5, Pcdhga8, Zfp36l1, Cd200r1l, Igfbp5, Snx33, Pisd, Anpep, Pcdha7, Il13ra2, Ednrb, Pcp4, Cish, Fam20a, Trank1, Igfbp1, Catsperg2, Plk5,
Rims3, ZNF7, Ebf1, Sphkap, Cdc6, Dgcr8, Ereg, Synpr, Slc6a17, Svbp, Hpdl, Calb1, Nxph3, Casd1, Slc16a13, Tub, Egfr, Gldc, Dapk1, Mc2r, Tef, Sdr16c5, Dtx3, Fads2, Utp23,
Slc2a13, Fam20b, LOC102288414, Rassf10, Ppp1r11, Syt1, Nemp2, Ptk2, Slc16a11, Kdm3a, Cyp46a1, Pla2g3, Acox1, Arglu1, Igsf8, St6galnac5, C7ORF25, Ntsr2, Cdk5r1, ZNF644, Nktr, Nhlh2, Hpcal4, Spag5, Kif24,
Samd5, Mdh1, Rxrg, Snx15, C1ORF95, Foxj2, Fer1l5, Eef2kmt, Hmgn1, B3galt2, Cutc, Rtl6, Vax1, Prrc1, Prrc2a, Efnb1, Spg21, Unc5d, Casp6, Mov10, Olah, Gpr132, Ifna4, C2ORF50
